# ADARB2

Organism: Homo sapiens
Source: Harmonizome dataset Pathway Commons Protein-Protein Interactions
Set type: interacting protein
Association: protein-protein associations from low-throughput or high-throughput protein-protein interaction data
Measurement: association by data aggregation

adenosine deaminase, RNA-specific, B2 (non-functional). This gene encodes a member of the double-stranded RNA adenosine deaminase family of RNA-editing enzymes and may play a regulatory role in RNA editing. [provided by RefSeq, Jul 2008] (NCBI Entrez Gene Database, 105)

Genes (40):
ALDH18A1, ALPP, ANKHD1, ARID5B, BCKDK, BEND3, CENPV, CHD2, CHD8, DHX30, FAM120C, GPATCH4, H2BC21, INO80B, NOP16, OGT, PARP12, PIK3R2, PPP1R10, PSME3, RANGAP1, RBAK, RREB1, RSBN1, SART1,
SPTBN1, STOM, SUMO1, UBC, WDR33, ZMYND11, ZNF106, ZNF174, ZNF317, ZNF362, ZNF462, ZNF592, ZNF687, ZNF768, ZSCAN12

Link: http://www.ncbi.nlm.nih.gov/gene/105
